Fanconi anemia complementation group U
Drosophila melanogaster, Alliance of Genome Resources disease annotations

A Fanconi anemia that has material basis in homozygous mutation in the XRCC2 gene on chromosome 7q36.

Identifier: DOID:0111085
Synonyms: Fanconi anemia of complementation group U; FANCU
Parent terms: is a autosomal recessive disease; is a Fanconi anemia
Evidence codes: IEA electronic annotation

Associated genes (1):
- Xrcc2 (X-ray repair cross complementing 2): implicated via orthology, IEA based on XRCC2 (Hsa)
